POLE3
Homo sapiens, miEAA, NPInter mature

microRNAs (42):
- hsa-miR-19a-3p
- hsa-miR-1827
- hsa-miR-320a-3p
- hsa-miR-657
- hsa-miR-518f-3p
- hsa-miR-509-3-5p
- hsa-miR-939-5p
- hsa-miR-650
- hsa-miR-320d
- hsa-miR-212-3p
- hsa-miR-432-3p
- hsa-miR-518b
- hsa-miR-29b-2-5p
- hsa-miR-888-3p
- hsa-miR-509-3p
- hsa-miR-4270
- hsa-miR-185-3p
- hsa-miR-1208
- hsa-miR-3173-3p
- hsa-miR-1252-5p
- hsa-miR-635
- hsa-miR-4261
- hsa-miR-940
- hsa-miR-340-3p
- hsa-miR-499a-3p
- hsa-miR-154-3p
- hsa-miR-765
- hsa-miR-342-3p
- hsa-miR-301a-3p
- hsa-miR-320c
- hsa-miR-521
- hsa-miR-320b
- hsa-miR-496
- hsa-miR-3150a-3p
- hsa-miR-600
- hsa-miR-518a-3p
- hsa-miR-518c-3p
- hsa-miR-518e-3p
- hsa-miR-4306
- hsa-miR-1228-3p
- hsa-miR-132-3p
- hsa-miR-518d-3p
